Organism: Homo sapiens
Source: Harmonizome dataset HMDB Metabolites of Enzymes
Set type: metabolite
Association: protein-metabolite associations by manual literature curation
Measurement: association by literature curation

Genes (34):
- DGAT1 (diacylglycerol O-acyltransferase 1)
- APOA4 (apolipoprotein A4)
- APOA1 (apolipoprotein A1)
- LIPG (lipase G, endothelial type)
- PNLIPRP2 (pancreatic lipase related protein 2 (gene/pseudogene))
- LIPC (lipase C, hepatic type)
- LIPF (lipase F, gastric type)
- APOB (apolipoprotein B)
- APOC3 (apolipoprotein C3)
- PLB1 (phospholipase B1)
- CPT1B (carnitine palmitoyltransferase 1B)
- LPL (lipoprotein lipase)
- LIPE (lipase E, hormone sensitive type)
- MTTP (microsomal triglyceride transfer protein)
- SLC27A1 (solute carrier family 27 member 1)
- PNLIP (pancreatic lipase)
- MOGAT1 (monoacylglycerol O-acyltransferase 1)
- P4HB (prolyl 4-hydroxylase subunit beta)
- MGLL (monoglyceride lipase)
- CPT1A (carnitine palmitoyltransferase 1A)
- APOE (apolipoprotein E)
- PNPLA3 (patatin like domain 3, 1-acylglycerol-3-phosphate O-acyltransferase)
- APOA5 (apolipoprotein A5)
- PNPLA4 (patatin like domain 4, phospholipase and triacylglycerol lipase)
- CEL (carboxyl ester lipase)
- CETP (cholesteryl ester transfer protein)
- CD36 (CD36 molecule (CD36 blood group))
- PNLIPRP1 (pancreatic lipase related protein 1)
- CES1 (carboxylesterase 1)
- DGAT2 (diacylglycerol O-acyltransferase 2)
- MOGAT2 (monoacylglycerol O-acyltransferase 2)
- CPT2 (carnitine palmitoyltransferase 2)
- LIPA (lipase A, lysosomal acid type)
- MOGAT3 (monoacylglycerol O-acyltransferase 3)

Gene set: TG(15:0/20:1(11Z)/20:4(5Z,8Z,11Z,14Z))
Link: http://www.hmdb.ca/metabolites/HMDB43297
